# NRBP1 (nuclear receptor binding protein 1)

Organism: Homo sapiens
Source: KEA3, mentha library
Content: binding partners from mentha

Interacting proteins (27):
ELOB, CDKN1A, TSC22D4, RIBC2, PPP1CC, TSC22D2, RAC3, DDIT4L, RPE, RIF1, DNA2, TSC22D3, BPGM, COPS5, SORBS3, TK1, TSC22D1, GADD45A, ELOC, CSNK2B, GSK3B, SNX31, FAM117B, DRC5, SART3,
CA10, LRIF1
